Set: HP_LIMB_MUSCLE_WEAKNESS
Species: Homo sapiens
Database: MSigDB 2026.2.Hs, Human Phenotype Ontology
Description: Limb muscle weakness. Reduced strength and weakness of the muscles of the arms and legs. [https://orcid.org/0009-0006-4530-3154]
Exact source: HP:0003690

Members (364):
AARS1 ABCD1 ABCD3 ACOX1 ACTA1 ACTN2 ADAR ADSS1 AFG3L2 AIFM1 AKT1 ALAD ALDH18A1 AMPD1 AMPD3 ANG ANO5 ANXA11 AP5Z1 AR ARHGAP19 ASAH1 ATL1 ATL3 ATP1A1
ATP1A2 ATP5MC3 ATP7B ATXN2 B4GALNT1 BAG3 BAP1 BICD2 BIN1 BSCL2 BTD CACNA1A CACNA1S CADM3 CAPN1 CAPN3 CAV1 CCND1 CCNF CD59 CFAP410 CFL2 CHCHD10 CHMP2B CHRNA1
CHRNB1 CHRNE COA7 COL12A1 COL25A1 COL6A1 COL6A2 COL6A3 COLQ COQ7 COX18 COX20 COX6A1 CPOX CPT1C CRPPA CRYAB CYP27A1 CYP7B1 DAO DCTN1 DDHD1 DDHD2 DES DGUOK
DHTKD1 DMD DMXL2 DNAJB2 DNM2 DNMT3B DST DSTYK DUX4 DUX4L1 DYM DYNC1H1 DYSF EGR2 EIF2B2 EIF2B3 EMD EMILIN1 ERBB4 ERGIC1 ERLIN2 EXTL3 FA2H FARS2 FBLN5
FBXO38 FDX2 FDXR FGD4 FHL1 FIG4 FKTN FLI1 FLNC FMR1 FRG1 FUS GAA GABRA3 GALC GAN GARS1 GBA2 GBF1 GDAP1 GFAP GIPC1 GJB1 GLE1 GLT8D1
GMPPB GNB1 GNB2 GNB4 GNE GUK1 GYG1 HACD1 HADHA HADHB HARS1 HEXB HINT1 HK1 HMBS HMGCR HNRNPA1 HNRNPA2B1 HSPB1 HSPB3 HSPB8 HSPD1 HSPG2 HYCC1 IBA57
IGHMBP2 INF2 INPP4A ITGA7 ITPR1 JAG1 JAG2 JPH1 KARS1 KBTBD13 KCNJ10 KCNJ18 KDM2B KIF1A KIF1B KIF5A KLC4 KLHL41 KPNA3 KY L1CAM LAMA2 LAMP2 LBR LDB3
LIG3 LIPE LMNA LMOD3 LPIN1 LRP12 LRSAM1 LYST MAP3K20 MAPT MARS1 MATR3 MB MCM3AP MEGF10 MFN2 MLIP MME MORC2 MPV17 MPZ MRPS2 MT-ATP6 MT-CO1 MT-CO3
MTAP MTHFR MTMR14 MTRFR MTTP MUSK MYF6 MYH14 MYH7 MYL2 MYOT MYPN NDC1 NDRG1 NEB NEFH NEFL NEK1 NF1 NF2 NIPA1 NOTCH2NLC NUP54 NUP62 NUTM2B-AS1
OBSCN OPTN ORAI1 PABPN1 PDGFB PDK3 PDXK PEX7 PFN1 PHKA1 PHYH PI4KA PIEZO2 PIGN PIK3CA PLEC PLIN4 PLOD1 PLP1 PMP2 PMP22 PNKP PNPLA2 PNPLA6 POGLUT1
POLG POLG2 POMT1 POPDC1 POPDC3 POU3F4 PPOX PRNP PRORP PRPH PRRT2 PRX PTRHD1 PYROXD1 RAB3A RAB7A RAI1 RASA1 REEP1 RETREG1 RFC4 RFXAP RILPL1 RNASEH1 RNF170
RNF31 RRM1 RRM2B RTN2 RYR1 SACS SARDH SBF1 SBF2 SCN1A SCN4A SCO2 SCYL1 SCYL2 SDHA SECISBP2 SELENON SEPTIN9 SGCG SH3TC2 SIGMAR1 SLC12A6 SLC25A21 SLC25A4 SLC33A1
SLC52A2 SLC5A6 SMARCB1 SMARCE1 SMCHD1 SMN1 SMN2 SMO SMPX SNUPN SOD1 SORD SPART SPAST SPG11 SPG21 SPG7 SPTAN1 SPTLC1 SPTLC2 SQSTM1 SUFU SYNE1 SYNE2 SYT2
TAF15 TARDBP TBCE TBCK TBK1 TCAP TDP1 TERT TFG TIA1 TK2 TMEM43 TNNT1 TNR TPM2 TPM3 TRAF7 TREM2 TRIM32 TRIP4 TRPV4 TTN TUBA4A TWNK TYMP
UBAP1 UBQLN2 UNC13A VAPB VCP VHL VMA21 VPS13A VPS13D VWA1 WARS1 WASHC5 YARS1 ZFYVE26
